Organism: Canis lupus familiaris
Source: Gene Ontology annotations
Aspect: biological process
Evidence codes: IEA electronic annotation

Genes annotated directly (2):
- CITED2 (Cbp/p300 interacting transactivator with Glu/Asp rich carboxy-terminal domain 2): involved in, IEA
- DNAAF1 (dynein axonemal assembly factor 1): involved in, IEA

Further genes annotated to more specific terms (40):
ASB2 CCDC39 CCDC40 CER1 CFAP52 CFAP53 CNOT3 CRIPTO DAND5 DAW1 DNAAF11 DNAAF19 DNAAF4 DNAI1 DVL1 DVL2 ENG ENKUR FOXH1 FOXJ1 GATA4 IHH LOC111092907 LOC119868745 LOC609557
LOC609612 MESP1 MMP21 NEK8 NOTCH1 NOTCH2 NPHP3 ODAD4 OFD1 PIERCE2 PKD2 SMO TBX2 TBX20 TGFBR2

GO term: left/right pattern formation
The pattern specification process that results in the subdivision of the left/right axis in space to define an area or volume in which specific patterns of cell differentiation will take place or in which cells interpret a specific environment.
Identifier: GO:0060972
Parent terms: is a regionalization
Child terms with annotated genes: determination of left/right symmetry (42); embryonic heart tube left/right pattern formation (1); left/right axis specification (3)
